# CD40 receptor complex (GO:0035631)

Organism: Homo sapiens
Source: miEAA, GO Annotations indirect mature

microRNAs (178):
hsa-miR-6766-5p, hsa-miR-6130, hsa-miR-4537, hsa-miR-567, hsa-miR-6769a-5p, hsa-miR-335-5p, hsa-miR-503-5p, hsa-miR-3924, hsa-let-7f-5p, hsa-miR-6772-5p, hsa-miR-548e-5p, hsa-miR-4510, hsa-miR-3150a-3p, hsa-miR-6081, hsa-miR-4286, hsa-miR-1304-5p, hsa-miR-4434, hsa-miR-371a-5p, hsa-miR-555, hsa-miR-6851-3p, hsa-miR-129-5p, hsa-miR-4707-3p, hsa-miR-3940-3p, hsa-miR-6769b-5p, hsa-miR-6731-5p,
hsa-miR-124-3p, hsa-let-7a-5p, hsa-miR-455-3p, hsa-miR-200b-3p, hsa-miR-135b-5p, hsa-miR-6886-3p, hsa-miR-6745, hsa-miR-1277-5p, hsa-miR-377-5p, hsa-miR-3689d, hsa-miR-4530, hsa-miR-6797-5p, hsa-miR-574-5p, hsa-miR-939-5p, hsa-miR-199a-5p, hsa-miR-32-5p, hsa-miR-6763-5p, hsa-miR-3163, hsa-miR-374a-5p, hsa-miR-4254, hsa-miR-29a-3p, hsa-miR-491-5p, hsa-miR-1233-3p, hsa-miR-451a, hsa-miR-1293,
hsa-miR-1249-5p, hsa-miR-200c-3p, hsa-miR-92a-2-5p, hsa-miR-646, hsa-miR-204-5p, hsa-miR-1294, hsa-miR-603, hsa-miR-8085, hsa-miR-3690, hsa-miR-609, hsa-miR-6799-5p, hsa-let-7c-5p, hsa-miR-223-3p, hsa-miR-329-3p, hsa-miR-363-5p, hsa-miR-892b, hsa-miR-502-5p, hsa-miR-23b-3p, hsa-miR-1827, hsa-miR-6848-5p, hsa-miR-4722-5p, hsa-miR-486-5p, hsa-miR-224-5p, hsa-miR-362-3p, hsa-miR-3941,
hsa-miR-6746-5p, hsa-miR-3175, hsa-miR-6878-5p, hsa-miR-6756-5p, hsa-miR-6499-3p, hsa-miR-218-5p, hsa-miR-6883-5p, hsa-miR-6133, hsa-miR-5011-5p, hsa-miR-151a-3p, hsa-let-7i-5p, hsa-miR-497-5p, hsa-miR-6127, hsa-miR-662, hsa-miR-15a-5p, hsa-miR-6760-5p, hsa-miR-1343-5p, hsa-miR-4500, hsa-miR-5088-3p, hsa-miR-4506, hsa-miR-6516-5p, hsa-miR-6741-5p, hsa-miR-4695-5p, hsa-miR-511-3p, hsa-miR-6880-5p,
hsa-miR-2278, hsa-let-7g-5p, hsa-miR-4279, hsa-miR-1225-3p, hsa-miR-6807-5p, hsa-miR-3120-3p, hsa-miR-6805-5p, hsa-miR-3679-3p, hsa-miR-190a-3p, hsa-miR-6851-5p, hsa-miR-3191-3p, hsa-miR-4694-5p, hsa-miR-383-5p, hsa-miR-4455, hsa-miR-148a-3p, hsa-miR-6765-5p, hsa-let-7b-5p, hsa-miR-500a-3p, hsa-miR-4789-3p, hsa-miR-6867-5p, hsa-miR-6825-5p, hsa-miR-223-5p, hsa-miR-145-5p, hsa-miR-195-5p, hsa-miR-6165,
hsa-miR-1247-3p, hsa-miR-6083, hsa-miR-297, hsa-miR-202-3p, hsa-miR-5008-5p, hsa-miR-6086, hsa-miR-6869-5p, hsa-let-7d-5p, hsa-miR-6129, hsa-miR-1251-3p, hsa-miR-135a-5p, hsa-miR-4519, hsa-miR-34a-5p, hsa-miR-146b-5p, hsa-miR-6134, hsa-miR-5692a, hsa-miR-4316, hsa-miR-6846-5p, hsa-miR-3202, hsa-miR-6785-5p, hsa-miR-1253, hsa-miR-8485, hsa-let-7e-5p, hsa-miR-26b-5p, hsa-miR-98-5p,
hsa-miR-6777-3p, hsa-miR-6500-3p, hsa-miR-4516, hsa-miR-4433a-3p, hsa-miR-633, hsa-miR-361-3p, hsa-miR-7847-3p, hsa-miR-4639-3p, hsa-miR-5703, hsa-miR-4728-5p, hsa-miR-4483, hsa-miR-3614-5p, hsa-miR-125a-5p, hsa-miR-4768-3p, hsa-miR-16-5p, hsa-miR-4458, hsa-miR-4701-3p, hsa-miR-744-5p, hsa-miR-6748-5p, hsa-miR-1976, hsa-miR-6736-5p, hsa-miR-149-3p, hsa-miR-3178, hsa-miR-1262, hsa-miR-146a-5p,
hsa-miR-5197-3p, hsa-miR-23a-3p, hsa-miR-410-3p
